# L-ascorbic acid binding

Organism: Candida tropicalis MYA-3404
Source: Gene Ontology annotations
Aspect: molecular function
Evidence codes: IEA electronic annotation

Binding to L-ascorbic acid, (2R)-2-[(1S)-1,2-dihydroxyethyl]-4-hydroxy-5-oxo-2,5-dihydrofuran-3-olate; L-ascorbic acid is vitamin C and has co-factor and anti-oxidant activities in many species.

Genes annotated directly (3):
- CTRG_01219 (uncharacterized protein): enables, IEA
- CTRG_05994 (uncharacterized protein): enables, IEA
- OFD1 (oxidative DNA demethylase): enables, IEA

Identifier: GO:0031418
Synonyms: L-ascorbate binding; vitamin C binding
Parent terms: is a vitamin binding; is a carboxylic acid binding; is a monosaccharide binding; is a heterocyclic compound binding
